Organism: Homo sapiens
Source: Enrichr library Rummagene transcription factors
Set type: gene sets mined from supplementary tables of open-access papers
Resource: https://rummagene.com/

Genes (145):
PPOX, N4BP2L1, UFSP1, FMO5, HAGH, EZH1, SLC6A9, WIPF1, TSPAN33, ARHGAP23, BCL2L1, ABHD4, PHF21A, DAAM1, AQP8, SPTB, CCDC88C, OTUD5, RGS11, BTG2, ACP5, SLC44A2, BBS4, GPR146, MEGF11,
SPTY2D1, WBP2, TULP2, WIPI1, NAV2, CDKL1, ICAM4, CDK19, YPEL1, NCOA4, ZFAND6, FBXL19, GLIPR2, ATP8A2, HIC2, ATP8A1, YPEL2, TMEM198, CCRL2, LMNA, GUCD1, VWA7, RAB36, TUBB3, AMHR2,
MGRN1, MGARP, IL4, IFT20, SNCA, DENND2C, DOP1B, ADK, SSH1, PLEKHO2, NECAP2, SPAG17, MAFK, MTFR1, SLC16A10, ANK1, ROPN1L, TXNRD2, SLC52A3, TBC1D24, GYPA, TMEM140, TSNAXIP1, SPTA1, ALAS2,
TRIM10, CLN8, SLC9A1, CTSF, RAB3IL1, TMEM150A, ATG4D, KMT5C, UBA7, EPB41, ORMDL3, PLCG2, ACHE, PRDX2, SLC22A3, PREX1, GRK5, MTHFR, TMEM184A, MARCHF8, SLC4A1, APPL2, MKNK1, MIMS2, SLC46A3,
GYPB, ADD2, LYSMD1, SFXN4, EIF2AK1, PLEKHM3, NT5C3A, AP5S1, ABCB10, MARCHF2, MOB3C, TMCC2, PDIA2, RPH3AL, GYPE, FLI1, PPP1R15A, SPECC1, CDC42EP2, DHRS11, ASB1, TUBB1, YPEL4, SOAT2, P2RX7,
ACOX3, ZNFX1, BACH1, ACTN3, TMEM120B, PSMF1, NAGA, NINL, TMEM278, FAM117A, FAHD1, NDRG3, SLC22A4, MBOAT2, PARP14, SLCO2B1, ATCAY, FHDC1, RHOF, UBE2L6

Set: PMC7927886-2019 239970 BOUSSAID SUPPL TABS2.xlsx-GATA1 Targets - genesets-Unnamed 1 GATA1
Study: PMC7927886
